Organism: Mus musculus (genes given as human orthologs)
Source: Harmonizome dataset MPO Gene-Phenotype Associations
Set type: phenotype
Association: gene-phenotype associations from phenotyping studies of knockout mice
Measurement: association by various assays depending on phenotype

Genes (1):
NOS1

Gene set: abnormal stomach smooth muscle circular layer morphology
any structural anomaly of the middle layer of the muscularis; it is continuous with the circular layer of the esophagus, but is absent in the fundus and lies concentric to the longitudinal axis of the stomach; the circular layer is normally tonically constricted forming a functional pyloric sphincter, which controls the movement of chyme into the duodenum (Mammalian Phenotype Ontology, MP_0010780)
Link: http://www.informatics.jax.org/searches/Phat.cgi?id=MP:0010780
